# Early vascular cell, Blood

Organism: Homo sapiens
Source: CellMarker 2.0
Tissue: Blood
Condition: normal

Marker genes (1):
- SHISA3 (shisa family member 3): experiment (PMID 31582141)

Papers: KLF15-Wnt-Dependent Cardiac Reprogramming Up-Regulates SHISA3 in the Mammalian Heart. Journal of the American College of Cardiology 2019 (PMID 31582141)
